Organism: Macaca mulatta
Source: Gene Ontology annotations
Aspect: molecular function
Evidence codes: IBA biological aspect of ancestor; IEA electronic annotation

Genes annotated directly (3):
- DCK: enables, IBA; IEA
- DGUOK: enables, IBA
- TK2: enables, IBA; IEA

GO term: deoxycytidine kinase activity
Catalysis of the reaction: NTP + deoxycytidine = NDP + CMP.
Identifier: GO:0004137
Parent terms: is a deoxynucleoside kinase activity
